# hars-1

Organism: Caenorhabditis elegans
Source: WormEnrichr library GO Biological Process 2018
Set type: genes annotated to a Gene Ontology biological process

Genes (98):
- hid-1 (Protein HID1)
- ins-3 (putative insulin-like peptide beta-type 3)
- riok-1 (Serine/threonine-protein kinase RIO1)
- ins-4 (putative insulin-like peptide beta-type 1)
- hlh-14 (Helix-loop-helix protein 14)
- rpn-1 (26S proteasome non-ATPase regulatory subunit 2)
- xnp-1 (Transcriptional regulator ATRX homolog)
- mlc-1 (Myosin regulatory light chain 1)
- che-2 (WD_REPEATS_REGION domain-containing protein)
- nmy-2 (Myosin-11)
- srbc-64 (Serpentine Receptor, class BC (Class B-like))
- gpa-3 (Guanine nucleotide-binding protein alpha-3 subunit)
- spas-1 (Spastin homolog)
- let-23 (Receptor tyrosine-protein kinase let-23;receptor protein-tyrosine kinase)
- tbx-2 (T-box protein 2)
- dao-5 (Nucleolar protein dao-5)
- klf-3 (Kruppel-like factor 3)
- hen-1 (HEsitatioN behavior)
- hsp-90 (Heat shock protein 90)
- lin-35 (Retinoblastoma-like protein homolog lin-35)
- npp-5 (Nuclear pore complex protein 5)
- dab-1 (PID domain-containing protein)
- pptr-1 (Serine/threonine-protein phosphatase 2A regulatory subunit pptr-1)
- cpz-1 (Cathepsin Z-1)
- wts-1 (Serine/threonine-protein kinase WARTS homolog)
- ksr-2 (Kinase suppressor of Ras B)
- dcap-1 (mRNA-decapping enzyme 1)
- dcap-2 (m7GpppN-mRNA hydrolase dcap-2)
- smo-1 (Small ubiquitin-related modifier)
- lin-25 (Protein lin-25)
- emb-9 (Collagen alpha-1(IV) chain)
- nmy-1 (Myosin-11)
- cyd-1 (G1/S-specific cyclin-D)
- sma-6 (Serine/threonine-protein kinase receptor sma-6)
- lin-26 (Transcription factor lin-26)
- mep-1 (MOG interacting and ectopic P-granules protein 1)
- hlh-2 (Helix-loop-helix protein hlh-2)
- pak-1 (Serine/threonine-protein kinase pak-1)
- unc-84 (Nuclear migration and anchoring protein unc-84)
- ptp-2 (Tyrosine-protein phosphatase non-receptor type ptp-2)
- lin-31 (Protein lin-31)
- sta-1 (Signal transducer and activator of transcription 1)
- let-502 (Rho-associated protein kinase let-502)
- daf-31 (N-alpha-acetyltransferase daf-31)
- unc-52 (Basement membrane proteoglycan;Basement membrane-specific heparan sulfate proteoglycan core protein;Ig-like domain-containing protein)
- unc-51 (Serine/threonine-protein kinase unc-51)
- unc-32 (V-type proton ATPase 116 kDa subunit a 1)
- lin-56 (Protein lin-56)
- let-756 (Protein let-756)
- ina-1 (Integrin alpha ina-1)
- unc-73 (CRAL-TRIO domain-containing protein;DH domain-containing protein;Rho guanine nucleotide exchange factor 26;Triple functional domain protein)
- sma-1 (Spectrin beta chain)
- ins-6 (putative insulin-like peptide beta-type 5)
- let-526 (ARID domain-containing protein)
- iff-2 (Eukaryotic translation initiation factor 5A-2)
- oga-1 (protein O-GlcNAcase)
- sma-4 (Dwarfin sma-4;MH2 domain-containing protein)
- lpr-1 (Lipocalin domain-containing protein;Lipocln_cytosolic_FA-bd_dom domain-containing protein)
- srbc-66 (Serpentine Receptor, class BC (Class B-like))
- xbp-1 (X-box-binding protein 1)
- mboa-7 (Membrane-bound acylglycerophosphatidylinositol O-acyltransferase mboa-7)
- ztf-11 (Zinc finger protein ztf-11)
- sma-5 (Mitogen-activated protein kinase sma-5;Protein kinase domain-containing protein)
- vab-8 (Kinesin-like protein vab-8)
- gale-1 (UDP-glucose 4-epimerase)
- peb-1 (FLYWCH-type zinc finger-containing protein peb-1)
- vha-5 (V-type proton ATPase 116 kDa subunit a 2)
- tut-1 (Cytoplasmic tRNA 2-thiolation protein 1)
- sma-3 (Dwarfin sma-3)
- sor-3 (Sop-2-related protein 3)
- lin-59 (putative histone-lysine N-methyltransferase lin-59)
- spc-1 (Spectrin alpha chain)
- unc-70 (Spectrin beta chain)
- wee-1.3 (Membrane-associated tyrosine- and threonine-specific cdc2-inhibitory kinase wee-1.3)
- vha-6 (V-type proton ATPase 116 kDa subunit a 3)
- pyr-1 (Glutamine-dependent carbamoyl-phosphate synthase)
- hlh-6 (Helix-loop-helix protein 6)
- mig-6 (Papilin)
- mboa-6 (Lysophospholipid acyltransferase 5)
- ima-3 (Importin subunit alpha-3)
- lpin-1 (LNS2/PITP domain-containing protein)
- elac-2 (Zinc phosphodiesterase ELAC protein 2 homolog;ribonuclease Z)
- eya-1 (Protein phosphatase eya-1)
- mlc-4 (Myosin regulatory light chain)
- eat-16 (RGS domain-containing protein;Regulator of G-protein signaling 7)
- ccdc-55 (Nuclear speckle splicing regulatory protein 1 homolog)
- dcr-1 (Death-promoting deoxyribonuclease)
- csk-1 (Serine-threonine/tyrosine-protein kinase catalytic domain-containing protein;Tyrosine-protein kinase csk-1)
- aps-2 (AP complex subunit sigma)
- ubc-9 (SUMO-conjugating enzyme UBC9)
- mlc-2 (Myosin regulatory light chain 2)
- vha-20 (Renin receptor-like C-terminal transmembrane spanning segment domain-containing protein)
- ksr-1 (Kinase suppressor of Ras A)
- ins-5 (Putative insulin-like peptide beta-type 6)
- mls-2 (Homeobox protein mls-2)
- unc-83 (KASH domain-containing protein;Nuclear migration protein unc-83)
- aap-1 (SH2 domain-containing protein)
- coq-3 (Ubiquinone biosynthesis O-methyltransferase, mitochondrial)
